ATP-dependent diacylglycerol kinase activity
Candida dubliniensis CD36, Gene Ontology annotations

Catalysis of the reaction: a 1,2-diacyl-sn-glycerol + ATP = a 1,2-diacyl-sn-glycero-3-phosphate + ADP + H+.

Identifier: GO:0004143
Synonyms: diacylglycerol kinase activity (ATP)
Parent terms: is a lipid kinase activity; is a phosphotransferase activity, alcohol group as acceptor
Aspect: molecular function
Evidence codes: IEA electronic annotation

Genes annotated directly (1):
- CD36_15730 (diacylglycerol kinase): enables, IEA
